Organism: Rattus norvegicus
Source: Gene Ontology annotations
Aspect: molecular function
Evidence codes: IBA biological aspect of ancestor; IEA electronic annotation; ISO sequence orthology

Genes annotated directly (2):
- Ftsj3 (FtsJ RNA 2'-O-methyltransferase 3): enables, IBA
- Mrm2 (mitochondrial rRNA methyltransferase 2): enables, IBA; IEA; ISO

GO term: rRNA (uridine-2'-O-ribose)-methyltransferase activity
Catalysis of the reaction: a uridine in rRNA + S-adenosyl-L-methionine = a 2'-O-methyluridine in rRNA + S-adenosyl-L-homocysteine + H+.
Identifier: GO:0008650
Synonyms: rRNA (uridine-2'-O-)-methyltransferase activity
Parent terms: is a rRNA (uridine) methyltransferase activity; is a RNA 2'-O-methyltransferase activity
